microRNA set: DGAT1
Species: Homo sapiens
Database: miEAA, miRTarBase mature

microRNAs (21):
hsa-miR-125b-5p, hsa-miR-26b-5p, hsa-miR-6849-3p, hsa-miR-3620-3p, hsa-miR-6738-3p, hsa-miR-6858-3p, hsa-miR-183-5p, hsa-miR-5197-3p, hsa-miR-484, hsa-miR-3065-3p, hsa-miR-544a, hsa-miR-10b-5p, hsa-miR-6817-5p, hsa-miR-10a-5p, hsa-miR-2278, hsa-miR-4468, hsa-miR-548q, hsa-miR-4727-5p, hsa-miR-5001-3p, hsa-miR-6871-3p, hsa-miR-4769-3p
